Organism: Schizosaccharomyces pombe
Source: PomBase single-locus phenotype annotations

Genes whose perturbation gives this phenotype (1):
- aps1 (diadenosine 5',5'''-p1,p6-hexaphosphate hydrolase Aps1): aps1+ (wild_type, Overexpression, Enzyme assay data) PMID:12387729

Phenotype: increased bis(5'-adenosyl)-hexaphosphatase activity
A molecular function phenotype in which the observed rate of bis(5'-adenosyl)-hexaphosphatase activity is increased.
Identifier: FYPO:0003725
Parent terms: is a increased catalytic activity; is a abnormal bis(5'-adenosyl)-hexaphosphatase activity
